# Noonan syndrome

Organism: Homo sapiens
Source: Rat Genome Database disease ontology annotations
Evidence codes: EXP inferred from experiment; IAGP association of genotype and phenotype; IEP expression pattern; ISO sequence orthology; ISS sequence or structural similarity

A RASopathy that is characterized by mildly unusual facial features, short stature, heart defects, bleeding problems, skeletal malformations, and many other signs and symptoms.

Genes annotated directly (28):
- RASA2 (RAS p21 protein activator 2): IAGP PMID:25049390; IAGP from ClinVar PMID:25741868
- SPRED1 (sprouty related EVH1 domain containing 1): IAGP from ClinVar; IAGP from ClinVar PMID:28492532
- HRAS (HRas proto-oncogene, GTPase): EXP from CTD PMID:17703371
- KRAS (KRas proto-oncogene, GTPase): EXP from CTD PMID:17468812; IAGP from ClinVar; IAGP from ClinVar PMID:10590419; 8 more
- MAP2K2 (mitogen-activated protein kinase kinase 2): EXP from CTD PMID:17703371; IAGP from ClinVar; IAGP from ClinVar PMID:17366577; 6 more
- KAT6B (lysine acetyltransferase 6B): ISO PMID:21804188; ISS from MouseDO
- IGF1 (insulin like growth factor 1): ISO PMID:22371576 | treatment, IEP PMID:16263833
- F11 (coagulation factor XI): IEP PMID:3354599
- PLAT (plasminogen activator, tissue type): IEP PMID:20686427
- RIT1 (Ras like without CAAX 1): IAGP from ClinVar; IAGP from ClinVar PMID:23765226; IAGP from ClinVar PMID:23791108; 12 more
- NRAS (NRAS proto-oncogene, GTPase): EXP from CTD PMID:19966803; IAGP from ClinVar; IAGP from ClinVar PMID:17671181; 3 more
- A2ML1 (alpha-2-macroglobulin like 1): IAGP from ClinVar PMID:25741868
- SERPINE1 (serpin family E member 1): IEP PMID:20686427
- PPP1CB (protein phosphatase 1 catalytic subunit beta): IAGP from ClinVar; IAGP from ClinVar PMID:25741868; IAGP from ClinVar PMID:28492532
- EPHA2 (EPH receptor A2): EXP from CTD PMID:22845314
- LZTR1 (leucine zipper like post translational regulator 1): IAGP from ClinVar; IAGP from ClinVar PMID:16199547; IAGP from ClinVar PMID:20859559; 7 more
- PTPN11 (protein tyrosine phosphatase non-receptor type 11): EXP from CTD PMID:15273746; IAGP from ClinVar; IAGP from ClinVar PMID:000037664; 30 more
- SOS1 (SOS Ras/Rac guanine nucleotide exchange factor 1): EXP from CTD PMID:17603482; IAGP from ClinVar; IAGP from ClinVar PMID:11333268; 13 more
- RRAS (RAS related): IAGP from ClinVar; IAGP from ClinVar PMID:17576681; IAGP from ClinVar PMID:24033266; 3 more
- BRAF (B-Raf proto-oncogene, serine/threonine kinase): EXP from CTD PMID:17703371; IAGP from ClinVar; IAGP from ClinVar PMID:11313766; 13 more
- SOS2 (SOS Ras/Rho guanine nucleotide exchange factor 2): IAGP from ClinVar; IAGP from ClinVar PMID:25741868; IAGP from ClinVar PMID:28492532
- PLG (plasminogen): IEP PMID:20686427
- RRAS2 (RAS related 2): IAGP from ClinVar; IAGP from ClinVar PMID:17656362; IAGP from ClinVar PMID:24148564; 2 more
- IGFALS (insulin like growth factor binding protein acid labile subunit): IEP PMID:16263833
- SHOC2 (SHOC2 leucine rich repeat scaffold protein): EXP from CTD PMID:19684605; IAGP from ClinVar; IAGP from ClinVar PMID:19684605; 2 more
- RAF1 (Raf-1 proto-oncogene, serine/threonine kinase): EXP from CTD PMID:17603482; IAGP from ClinVar; IAGP from ClinVar PMID:11447113; 15 more
- APAF1 (apoptotic peptidase activating factor 1): ISS from MouseDO
- MAP2K1 (mitogen-activated protein kinase kinase 1): EXP from CTD PMID:17703371; IAGP from ClinVar; IAGP from ClinVar PMID:17366577; 3 more

Genes annotated directly: IAGP from ClinVar (4):
ERF, ARID1B, CBL, CREBBP

Further genes annotated to more specific terms (10):
- GJB2 (gap junction protein beta 2)
- LOC111811965
- MAPK1 (mitogen-activated protein kinase 1)
- MRAS (muscle RAS oncogene homolog)
- NF1 (neurofibromin 1)
- NOD2 (nucleotide binding oligomerization domain containing 2)
- PTS (6-pyruvoyltetrahydropterin synthase)
- RALA (RAS like proto-oncogene A)
- SPRED2 (sprouty related EVH1 domain containing 2)
- YWHAZ (tyrosine 3-monooxygenase/tryptophan 5-monooxygenase activation protein zeta)

Identifier: DOID:3490
Synonyms: familial Turner syndrome; female pseudo Turner syndrome; male Turner's syndrome; Male Turner Syndrome; Noonan's syndrome; Noonan Ehmke Syndrome
Parent terms: is a monogenic disease; is a RASopathy; is a congenital heart disease; is a connective tissue disease; is a Craniofacial Abnormalities
Child terms with annotated genes: Noonan syndrome 1 (17); Noonan syndrome 2 (1); Noonan syndrome 3 (4); Noonan syndrome 4 (1); Noonan syndrome 5 (1); Noonan syndrome 6 (1); Noonan syndrome 7 (1); Noonan syndrome 8 (1); Noonan syndrome 9 (1); Noonan syndrome 10 (1); neurofibromatosis-Noonan syndrome (4); Noonan syndrome 13 (1); Noonan syndrome 11 (1); Noonan syndrome 12 (1); Noonan Syndrome 14 (1); Noonan Like Syndrome (7)
